# RP4-593C16.3

Organism: Homo sapiens
Source: miEAA, NPInter mature

microRNAs (1):
hsa-miR-106a-3p
